# mating projection

Organism: Homo sapiens
Source: Harmonizome dataset COMPARTMENTS Text-mining Protein Localization Evidence Scores
Set type: cellular component
Association: protein-cellular component associations from automated text-mining of biomedical literature
Measurement: association by text-mining

The projection formed by unicellular fungi in response to mating pheromone. (Gene Ontology, GO_0005937)

Genes (43):
CDC42, SEPTIN5, ARV1, SFTPA1, MOB2, CDC34, CDC14A, SUCLG2, AMPH, FBXW7, MAP2K1, PPAN, VPS36, MAST4, CDC37, CLIP1, CHAF1A, PIKFYVE, CNOT1, MLLT1, TENT4A, STK38, BIN1, CDC16, PLD1,
KLHL2, CNOT2, RGS4, CIB1, ACE2, DYRK1A, PLS1, MECOM, ARHGAP1, KLF10, FUS, RACK1, DNAH14, DNAH12, DNAH5, DYNC1H1, PAK1, DNAH9
